Disease: Autosomal recessive cerebellar ataxia-epilepsy-intellectual disability syndrome due to WWOX deficiency
Species: Homo sapiens
Database: Orphanet rare diseases and associated genes
Description: A rare autosomal recessive cerebellar ataxia-epilepsy-intellectual disability syndrome characterized by early-childhood onset of cerebellar ataxia associated with generalized tonic-clonic epilepsy and psychomotor development delay, dysarthria, gaze-evoked nystagmus and learning disability. Other features in some patients include upper motor neuron signs with leg spasticity and extensor plantar responses, and mild cerebellar atrophy on brain MRI.
Identifier: ORPHA:284282
Parent terms: is a Autosomal recessive cerebellar ataxia-epilepsy-intellectual disability syndrome

Associated genes (1):
- WWOX (WW domain containing oxidoreductase): disease-causing germline mutation(s) (loss of function), PMID:24369382
